# TG(18:1(11Z)/20:2n6/22:2(13Z,16Z))

Organism: Homo sapiens
Source: Harmonizome dataset HMDB Metabolites of Enzymes
Set type: metabolite
Association: protein-metabolite associations by manual literature curation
Measurement: association by literature curation

Genes (34):
- CPT1B (carnitine palmitoyltransferase 1B)
- LIPE (lipase E, hormone sensitive type)
- LIPC (lipase C, hepatic type)
- APOA4 (apolipoprotein A4)
- LIPG (lipase G, endothelial type)
- APOB (apolipoprotein B)
- CEL (carboxyl ester lipase)
- LIPF (lipase F, gastric type)
- MOGAT3 (monoacylglycerol O-acyltransferase 3)
- PNLIPRP1 (pancreatic lipase related protein 1)
- MOGAT2 (monoacylglycerol O-acyltransferase 2)
- CD36 (CD36 molecule (CD36 blood group))
- PLB1 (phospholipase B1)
- MTTP (microsomal triglyceride transfer protein)
- CPT1A (carnitine palmitoyltransferase 1A)
- APOC3 (apolipoprotein C3)
- PNLIPRP2 (pancreatic lipase related protein 2 (gene/pseudogene))
- PNPLA3 (patatin like domain 3, 1-acylglycerol-3-phosphate O-acyltransferase)
- CETP (cholesteryl ester transfer protein)
- CPT2 (carnitine palmitoyltransferase 2)
- PNPLA4 (patatin like domain 4, phospholipase and triacylglycerol lipase)
- PNLIP (pancreatic lipase)
- CES1 (carboxylesterase 1)
- MOGAT1 (monoacylglycerol O-acyltransferase 1)
- LIPA (lipase A, lysosomal acid type)
- APOE (apolipoprotein E)
- DGAT2 (diacylglycerol O-acyltransferase 2)
- SLC27A1 (solute carrier family 27 member 1)
- P4HB (prolyl 4-hydroxylase subunit beta)
- MGLL (monoglyceride lipase)
- DGAT1 (diacylglycerol O-acyltransferase 1)
- LPL (lipoprotein lipase)
- APOA1 (apolipoprotein A1)
- APOA5 (apolipoprotein A5)

Link: http://www.hmdb.ca/metabolites/HMDB49440
